Organism: Homo sapiens
Source: Harmonizome dataset DisGeNET Gene-Phenotype Associations
Set type: phenotype
Association: gene-phenotype associations curated from genetic association studies
Measurement: genetic association by data aggregation from genome-wide association and other genetic association studies

Genes (212):
FDXR, TK2, TRMU, PRLHR, HIRA, MYOT, P2RX5, NLN, PRDM5, ANKRD11, TLR4, DCC, CTNNB1, MMP9, TAC1, TBX1, LMNA, MSTO1, TMEM126B, SEC24C, CXCL8, CASR, SLC17A5, EPHB2, IGF2,
HSPA1A, PTPN22, VCP, EPB42, IL6, PYCARD, CRPPA, IL23R, FABP3, AIF1, CLCNKB, CRP, CALCR, RAD51, HP, PDE5A, BDKRB2, OTULIN, FKTN, ASIC3, NLRP3, LEMD3, MT-ND5, CCR1, ADA2,
CNBP, CAV3, ENO3, TNFRSF1A, DSE, APRT, UFD1, HSPA1B, HMBS, CTSL, CASQ1, NTN1, SPTB, TRAPPC11, LPIN2, CAVIN1, SLC4A1, AMPD1, ACADL, LAMA2, LDHA, TNF, TNXB, DMD, FDX2,
MT-ND4, DGUOK, SNRPB, MVK, GLA, DOLK, SLC12A3, OPN1MW2, GPT, IL12A, DMPK, RRM2B, MT-CO2, POLR3A, FMR1, MT-ND1, CCDC78, GDNF, HSPG2, MECP2, C4A, PIGT, SCN4A, GSC, IL33,
LBR, TSPO, CPT2, MYH7, FKRP, MAT1A, MAP2K3, GP1BB, PTPN11, TRPV1, ACE, HLA-DPB1, P2RX4, SEMA4D, DES, POLG2, CPOX, CLCN1, COL1A1, ERAP1, COMT, PIK3C2A, KCNJ18, FGF23, MAPK1,
STAT4, PRTN3, LOC101060233, COL5A2, ZNF469, PCSK9, HADHA, SLCO2B1, TTN, LPIN1, NLRP12, JMJD1C, COL2A1, PYROXD1, AKR1B1, MT-CO3, KCNA4, ORAI1, TWNK, PDGFRA, APC, IL1B, ACHE, ANO5, RYR2,
ARVCF, FAS, MFAP1, MT-ND6, RYR1, NGF, IGF1, IL12B, CNR1, LALBA, UBAC2, RBCK1, COL5A1, HMGCR, EXT1, LILRB5, P2RX3, SLC25A4, POLG, MLX, NLRC4, SPTA1, MT-CO1, IL10, SH3BP5,
CAPN3, TYMS, PPARG, OPA1, AHR, HADHB, PNPLA2, UCN, MEFV, PMAIP1, POMT1, HLA-DPA1, ROM1, SERPINC1, CHRM3, GH1, MB, RREB1, DNA2, DNM1L, SLCO1B1, OPN1MW, DNAL4, STIM1, SCN9A,
CTLA4, ANK1, MORC3, HLA-B, KLRC4, IL18, HPGDS, POPDC1, ACAD9, DNASE1L3, LRP1, IL1A

Gene set: Myalgia
A tendency to experience muscle pain. (Human Phenotype Ontology, HP_0003326)
Link: https://www.disgenet.org/browser/0/1/0/C0231528
